microRNA set: C11orf49
Species: Homo sapiens
Database: miEAA, miRTarBase mature

microRNAs (5):
hsa-miR-6834-3p hsa-miR-1972 hsa-miR-6852-3p hsa-miR-3909 hsa-miR-4717-5p
